ZNF143 (zinc finger protein 143) (part 7 of 9)
Homo sapiens, GTRD 20.06

Method: at least one ChIP-seq meta-cluster of the factor in the promoter, -1000 to +100 bp from the transcription start site

Bound genes, continued:
TTC23L, CC2D1A, MUC1, CYGB, ENSG00000274798, RBM10, RPL27AP5, ENSG00000224358, LOC124904701, ENSG00000270419, BLTP1, ENSG00000258957, AC005696.1, PPAN-P2RY11, ENSG00000283355, LRRC37B, CMYA5, MIR298, TDRD9, S100A16, TMEM234, RAB39B, LINC00427, UBE2Z, TRCG1P,
TIMM10, DDX3Y, ENSG00000162840, LINC02217, INKA2, ZSWIM7, GALNT1, ENSG00000279431, ARMCX5, H3C9P, MIR4502, ENSG00000224758, WARS2-AS1, ENSG00000280571, ENSG00000227919, GRAMD2B, RNU6-1095P, SLC26A11, GABRR2, ITGA2B, KCTD17, LMBR1, CLIC5, RYR3, AC008443.4,
RABL6, PCDH19, RNF11, MTND4LP30, TKTL1, AC010997.2, APBB3, GPRIN2, TIPRL, MYZAP, SCN8A, IGHVII-53-1, SLC38A11, ENSG00000171570, PEX14, NEUROD2, AC011933.2, AK1, MASTL, ENSG00000279901, CEACAM19, ENSG00000236797, CHAF1B, ZNF542P, AL589923.1,
RPL10, SF3B4, RAB40A, GLTC1, AC015923.1, PPP1R14D, CENPQ, RNU6-150P, SELENOW, SLC60A1, TRA2A, UROC1, TNNT1, TRNAU1AP, ENSG00000225511, RRM1, TMEM121, RN7SL793P, ZNF254, SNAP29, ENSG00000267001, ENSG00000250329, TEX2, IL20RA, CHI3L2,
ENSG00000234625, GLUD1P3, ENSG00000240790, YIF1B, SAP30L-AS1, C1orf87, LYSMD3, TNFRSF11A, RASAL1, ENSG00000223349, GGA2, ZP2, FRMD1, BAG1, AC211433.2, LPIN2, MOSPD2, N4BP1, KIF2C, ENSG00000248903, PEA15, SMARCD1, LINC00921, TNIP3, ENSG00000253603,
ENSG00000272259, MCM3, QTGAL, ENSG00000251508, PGAM5, RPL15P17, LINC02104, ENSG00000254976, ENSG00000259251, RNF139-DT, AL157414.1, COPB1, CSK, IGKV3D-20, MESD, MIPOL1, ENSG00000204055, FAT2, DNAJC7, PFDN6, ENSG00000250762, HOXC6, SOX13, PILRB, CDC37L1-DT,
ROCK2, ENSG00000269540, DENND6A-DT, TSPOAP1, IRF2BPL, TFIP11, ENSG00000281311, EOGT, ZNF557, ZNF774, RCAN2-DT, ENSG00000233943, PRRT1, PMEPA1, RPS18P10, YPEL1, ENSG00000228933, ZNF8, ZNF232, ENSG00000223749, DTNA-AS1, LOC124900175, FAM239C, ENSG00000196096, LCP2,
GP2, BPESC1, FBLL1, PRAMENP, PCNX3, ZFYVE1, RAMAC, RN7SL211P, CERT1, H2BC9, ENSG00000225333, LOC100131496, TMEM11-DT, IL34, DIS3L, RAB11A, FHIP1B, FAM89B, FXYD3, LINC03021, USP53, LOC105370532, MRPS33, ENSG00000236712, CHST7,
ZNF654, CYP4F22, LOC124909446, LOC101930100, CTF2P, RPL9P6, TRAV25, NDUFB11, RNU6-1160P, GPALPP1, MED22, FASTKD3, PSMB9, USP46, DPYSL3, AGA, KCNH2, LDLRAD4, NAA11, DPP8, Telomerase-vert, AC005726.1, AC008870.1, LLGL1, PLEKHH1,
SLC9A5, AP002761.4, SF1, DSN1, AL391422.3, ENSG00000226445, SMARCD2, ENSG00000258704, DCPS, ENSG00000270604, FITM2, MARCHF2, ENSG00000250692, KLK15, LACTBL1, TACR1-AS1, ENSG00000269533, MTR, PGM5P2, SERPINF1, HBB, ENSG00000141979, COQ10B, NSMF, ENSG00000274985,
LIX1L-AS1, ENSG00000233871, GUSBP5, ENSG00000279859, ZFYVE26, TPT1P5, CCDC186, ENSG00000254140, NAPEPLD, KBTBD7, PSMB3, ENSG00000267717, RN7SL549P, ENSG00000233848, ENSG00000227543, RPS21P1, SLC35A2, ENSG00000279271, ANKMY1, AC093523.1, TAX1BP1-AS1, C10orf88, VPS8, ENSG00000283618, ENSG00000283563,
SLC25A43, DNAJC21, ERI3, HNF4A-AS1, COQ4, LINC02387, LOC105377603, PGBD2, PLLP, AMY2B, LINC00426, ENSG00000262222, AC100791.1, PRAG1, COPG2, CFAP300, ERAS, ENSG00000254973, RAB37, LOC105375903, AL592430.2, PBK, CIB4, MIR3160-2, NIPAL3,
ALDH3A1, ENSG00000255563, RAB26, ENSG00000258620, ZDHHC8BP, HDAC6, TOB2, ZFX, COL6A4P1, PCDHB14, SLC25A21, AP1B1, RPE, KHDRBS2, MRPL37, CENPT, NFATC1, LOC105370645, PEX5L, HCP5, RNU6-905P, ENSG00000267173, GDPD5, PLEKHA7, ENSG00000254553,
AL449266.1, ST7-OT4, GFOD3P, SPON2, SLC25A45, ZFP2, CEP162, CHMP5, UMAD1, DDN-AS1, MRPS30-DT, ZFC3H1, PEAK1, LINC02200, TP53, LHX2-AS1, PTPRU, NALT1, SBK1, LOC124900421, LMAN2, NUP214, IGLVV-66, ETNK1-DT, MIR5189,
ENSG00000275956, ZNF493, RPLP1P10, ENSG00000237757, SECTM1, USP41P, CCL27, FRYL, PXMP4, LOC105375610, KLK1, MCF2L2, ENSG00000249540, C10orf55, SUGT1P4-STRA6LP, TAB1, TAPT1-AS1, MPDU1-AS1, SLC9D1, ENSG00000224043, TRIO, TRBV4-1, ENSG00000230832, WDR38, GZMM,
ENSG00000243491, ENSG00000234425, ENSG00000253520, MIR1243, PPEF2, AMER1, AC005899.8, DMPK, RN7SKP145, AP002433.1, STX1B, ENSG00000227708, THBS4, ENSG00000235617, CPLX2, NOXO1, ENSG00000197099, PRM1, PTGES3P4, ABCA2, TRGV7, PTPDC1, AL139246.1, EZH2, SNORD88B,
C2orf76, ADH5, GAPDH, ENSG00000258446, CDHR3, NAPRT, AIDAP2, MAPK15, KCNC4, AKAP1-DT, SUCLG2-DT, RNF135, SLC13A5, ENSG00000237863, ENSG00000225398, ACTA1, SDCCAG8, PNRC1-DT, FAM174A, RRP7A, LINC03016, B3GNT5, GSR, FAM133A, AC243829.1,
SORL1-AS1, CCDC15, LRFN4, OMP, GAB3, ENSG00000241535, AC137936.1, LDLRAD4-AS3, FGA, AL353052.2, HOOK3, LOC100996437, ENSG00000226986, MSANTD3, MIR6735, RNU6-89P, AC011468.5, PSMB10, SHOC2, VWA5B2, CMTM3, FBXO9, AC010319.3, HOMEZ, ZNHIT6,
ENSG00000266933, DGKZ, ENSG00000223908, MTHFD2L, C15orf40, BST2, DCTN2, CLIP2, TRIM52, ADPGK, SARAF, NBEAL2, ENSG00000232027, REL-DT, ZFP36L2, AC016747.3, MAP4K3, IGLV3-32, DTX1, AK6, THEM4, MRPS23, ENSG00000269145, H2BC21, MRC2,
CHPF, ENSG00000213277, SPECC1-DT, ENSG00000231154, COMMD2, AC025183.3, ELK3, RNU4-23P, ENSG00000259121, LOC101928392, VGF, UBR1, AC008115.1, FIRRE, AL713965.1, TBC1D3P1-DHX40P1, ENSG00000218502, BCAN-AS2, NSMCE1, TTC9-DT, BRD3OS, SNORD46, N4BP2L1, MIR924HG, MIR3181,
MSH2-OT1, ENSG00000236957, MAP2K4, CPXM2, INTS13, BZW1, AC104564.2, SPOUT1, PSG5, FHOD1, ADAMTS1, RNVU1-18, SEPTIN2, ENSG00000225193, NMNAT3, RAB27A, APBA3, KCNQ1OT1, MEMO1P4, XXYLT1, CDKL5, TCOF1, VGLL2, EVL, FAM20C,
NRM, PPAT, CDH26, DCK, ENSG00000259239, WDTC1, ZDHHC8, ISM1, MID1, NELFE, POT1, MYL5, CIP2A, RPS6, PAPPA, UBE2K, LINC00540, ACR, ZNF709, AC015795.1, KLK10, AL121890.5, HSPH1, ENSG00000240216, AC020891.1,
ZNF548, LOC105373757, RUFY2, TANC1, RNU6-1300P, ENSG00000249572, UFL1, ENSG00000279673, VPS72, MIR146B, RASGRP1, ENSG00000259943, AC023300.1, MRPL22, RN7SL734P, EPCIP-AS1, DGKE, CCDC87, CFAP418-AS1, SAR1A, ENSG00000227064, ENSG00000248515, RBPMS, FOXJ2, WNT10A,
STK32A, RAD54B, SNORC, XPO5, RABEP2, LOC124906712, PNN, BFSP2-AS1, ESD, ENSG00000225011, AL392089.1, GPR4, CAPZA2, MARK2, ENSG00000216657, CRLF3, BX119904.2, SLC35B4, CYP11A1, AC011491.3, GAP43, NRG4, LCN8, FDPSP4, ZBED1,
FAM3C, ANAPC4, AC007686.3, LRRC37A7P, HMGCR, CENPX, AL442125.1, ADGRE2, CYP8B1, DDB2, ACER3, KLF6, PELO-AS1, NDE1, FASTK, MYOD1, BPI, ENSG00000281348, CTPS1, DDX55, UBE2G1, MAPK6, ENSG00000280367, TAFA2, RN7SL756P,
SLC30A3, PDXP, ENSG00000254791, ADCY1, ENSG00000258655, PTGDR2, CNOT8, GMEB1, TSPAN3, MACROH2A1, ENSG00000227702, FOXP3, SPINK7, AC016405.2, ENSG00000232549, ZNF892, CSF2RB, DBNL, SOWAHB, AC015849.2, BTN3A1, ENSG00000251571, PLCD4, ATG4B, GPR68,
AP003064.1, AC098859.2, FN3K, TRBV20-1, LOC124900270, API5, ENSG00000250711, TLE3, ENSG00000279087, CCDC3, MYPOP, C10orf88B, RNU6-454P, TMCC1, MYBL1, RPL19, SSBP3-AS1, THOC7-AS1, JAM3, NDUFA6-DT, MIR4756, AC026458.2, TCF21, AC022034.4, CNPY4,
BTF3L4, NDC80, ARMC8, AL080251.1, CCDC82, OGFOD1, ENSG00000226989, TSNAX, SIRT4, ENSG00000279865, EPPIN-WFDC6, FKBP9, CACNB1, PIGQ, LOC105369167, P3H4, DNAJC13, FABP6, RNF113A, RPL35AP, ENSG00000257288, ERI2, PPP2R5E, LINC02577, ENSG00000282933,
ZNF566-AS1, ENSG00000263154, TOPBP1, MIR6737, ENSG00000276678, HIGD2B, RWDD3, IL17C, AL109954.1, LRRC4, B4GALT5, ENSG00000271187, FRMPD1, IGLV1-36, CFI, HGS, AC100791.3, HNRNPK, PKD1L1-AS1, COMMD7, TMEM165, TRAV8-6, RNF8, ANKFN1, BLZF1,
SERBP1, ENSG00000235151, CCDC183, ENSG00000253213, ISY1-RAB43, TP53TG5, RN7SKP38, AC242988.1, ENSG00000227141, ZNF385B, NPHP3, ENSG00000277611, CD28, TMEM51-AS2, MRPL10, CABIN1, AL844908.1, ENSG00000279329, ZC3H11A, AL132655.2, WDR47, IL1A, UBL5P1, MIR205HG, MAP3K9-DT,
DRAM1, FAM157A, CR1L, PEX26, PLCD1, LINC00383, AC010969.2, FER1L6-AS1, CDK14, CENPH, RPL17P15, IGHV3-52, URGCP-MRPS24, SEC14L6, WIF1, ENSG00000251516, VPS37B, TXNRD3, USB1, RBBP5, SERPINB9, SKI, AC093702.1, INHA, LOC124903031,
TXNDC5, BCL11A, LOC100419775, KLHL18, ENSG00000243404, ANAPC15, USF2, ENSG00000270282, RMI1, ENSG00000280302, DPY19L3-DT, ZNF891, B3GNT9, AFF3, LOC105379109, TIGD7, RPL10P3, HS1BP3-IT1, KIAA2013P1, KLHL3, TTC32, MLYCD, ATP5MJ, MED7, GOLGA7,
AC010634.1, AC024614.2, TSPAN12, RNU6-562P, TMC7, HR, MIR3164, ENSG00000215448, SLC35F6, LINC02730, TRGV5, ATP5F1C, ENSG00000166848, HTR1A, FES, CNTFR, AC067747.1, SYNPO2, AP001619.1, SPPL2B, ATP6V1B1-AS1, AP003419.3, AC100778.2, HMGN4, AGFG2,
KPLCE, DAAM2-AS1, COSMOC, ATG14, DOT1L, LMO7, G3BP2, SIN3A, SNORA14B, RNU6-497P, ENSG00000251438, ENSG00000278077, ENSG00000242797, EIF3J, CLSTN3, NUBPL, POPDC2, SPART, ECHDC1, SLC4A11, MRM2, PDE7A, NPLOC4, RN7SL160P, SYNPR,
IL12B, TCF7L2, HSPA5, ZFTA, AL022313.2, PRUNE1, ENSG00000267318, ASB2, SBF2-AS1, LMTK1, RN7SKP110, PDE4D, RN7SL346P, RNA5SP478, RBM15-AS1, LOC105372146, VTRNA1-3, AC005912.2, UFM1, CCDC191, MEGF6, LOC107985535, GEMIN7, MKRN2OS, SNX21,
MTCO1P3, ENSG00000264093, ELOA, MPC1, CABYR, SFN, AAAS, PCDHB10, AC119800.1, ENSG00000120341, PLAT, ZEB1-AS1, MAD2L2, H3P31, LRCH3, STAG3L5P, AC089999.1, ENSG00000269473, CDC20B, TAF6, GNG12, H2AC15, ENSG00000258679, ZNF57, RNU6-1310P,
VEGFB, GLT8D2, SUGT1, UTS2B, ENSG00000246889, VPS13A-AS1, NBEA, ENSG00000280277, SPAG7, AC100793.2, RPS23P9, TM2D2, PYURF, AC103808.3, SREBF2, HOXC10, CD55, CCDC167, RFX6, C2, ST3GAL1, MEGF11, AC004801.5, TMEM217, C1orf198,
CD58, DUSP1, CASP2, ABTB1, TICAM2, ENSG00000280400, LEMD1, SAP30BP, C5orf47, NES, RNU1-136P, PCIF1, CSPG4P13, ZNF354B, DAP3, USP44, TMEM116, ELFN1-AS1, HTR3B, SPATA13, ENSG00000226158, MC3R, NUDT4, ENSG00000270552, MGST2,
ENSG00000279126, LOC124904542, PCED1B-AS1, ICMT, RPS21P7, AC068580.1, CPVL, LPXN, CDCA7L, LRGUK, TBX3, ENSG00000280300, TBL1X, ZNF586, ENSG00000259424, RNU4-15P, PIK3C3, FRG1CP, ADAP1, AC002470.1, ENSG00000229390, ACSF3, CRHR1, ENSG00000226004, SV2C,
HNRNPD, MYH11, RNFT2, AMER3, ZNF724, RNA5SP137, PLAA, KRT8P12, TTC19, AC211476.2, ENSG00000223768, RNY4P6, AL139023.1, CNN2, TRGV2, TECTB, GOLGA7B, PFKM, PRKAR1A, SC5D, EMC2, CA6, SH3BGRL, ENSG00000215156, RNA5SP90,
RNF225, DNLZ, LPIN3, AFG2B, MRPS22, RSBN1, AC022098.2, CTBP1-DT, ENSG00000270330, S100A14, TMA7, SDF2, MOXD1, CMBL, SPACA5, RNU4ATAC18P, ARL5AP3, HPD, GPR137, SCIRT, BSG, COG7, PTPN7, TP53AIP1, RGS3,
PLOD2, MIR4295, CNGB3, EIF2B1, AC135178.4, PSMD4, PWWP2A, FLNC, ENSG00000235454, LINC01162, MTIF2, DCXR-DT, LOC124903670, ENSG00000280326, IQUB, AC004706.1, ENSG00000261442, GPR180, PRKCA, ENSG00000231371, MIR6165, EPC1-AS1, DENND11, FAM110C, LOC105377198,
CLDN12, TLN1, RPL19P15, RNU6-429P, MIR4520-1, ENSG00000238290, ENSG00000235010, MSI2-AS1, LOC124901604, AC133961.1, CDC40, TRIM31-AS1, ENSG00000260000, RPL35AP14, ARMCX2, HOMER2, ENSG00000228590, POP5, TUBA3GP, RN7SL362P, AC027031.2, TAC3, SMPD3, MSX2, ENSG00000242136,
PGP, ENSG00000216378, ZC3H12A, SYT12, ARB2A, MIR3913-1, PIMREG, ZNF587, PIAS2, TCF23, ADGRG1, ZNRF1, CDCA4, TTLL7, ENSG00000249601, OVOL2, TMOD3, ZNF761, CYB561D1, CDKL4, SLC22A2, ENSG00000279630, ENSG00000228201, MRTFB, AL121885.1,
CDKAL1, CNIH1, ENSG00000236008, ZSCAN10, KLK11, AC011511.3, ANO2, NBDY, ZNF549, AC002368.1, MIR1302-4, ARFGEF2, ENSG00000229715, STARD13-AS, ENSG00000226973, GABARAP, LINC01619, ENSG00000235513, TIMM21, NDUFB8P1, CPLX1, ENSG00000256347, NIPA2, REPS1, CCDC159,
ADGRE3, AP003392.4, ZDHHC1, RTF2, GDPD1, NAGLU, PSD2, TGFBR3, AC018521.7, PSPH, TRABD, PPM1A, THAP7, MIR1258, LEMD3, ENSG00000258615, DNAJA4-DT, RN7SL788P, DNAJB13, MAFA, EML5, TMUB2, SZT2, PSMD14-DT, MOCS3,
ENSG00000239926, SMDT1, ITPA, TRG-AS1, VPS53, PLCB3, AJ003147.1, ARAP3, ENSG00000261604, ZNF271P, NGDN, CT75, RYK, EEF1A1P45, ENSG00000270500, ISM2, RPL13A, SLC16A3, MIR137HG, ZNF506, PHB1, TTTY15, NANOS1, HACD1, ENSG00000234961,
PROS1, NUP43, STK40, PHLDA1, ENSG00000236818, TIPIN, ST7-AS1, XPOTP1, SHMT2, KLHL11, SLA, ENSG00000279066, CKMT2-AS1, EMC1-AS1, ENSG00000258311, FAM181B, TBC1D23, B4GALNT3, HACD3, CDC42BPB, IFT122, MCM9, CD19, STK26, ITPR2,
TAF11, SPINT1, ZC3H7A, SSNA1, AL513327.1, ENSG00000235415, HS6ST3, KDM6B, ENSG00000237453, RNA5SP260, RNU1-82P, CCDC28B, ELOBP3, ISOC2, FHL1P1, WDR88, SOCS2, ADAM17, DES, LINC00297, OGA, RNU6-455P, HDAC5, SLC11A2, ENSG00000254348,
RPSAP22, EIF4A1, EPS8, AC025521.1, CD244, FLRT2, RPL31P36, CLDN4, AC010735.2, LINC00472, DCAF16, CCL3L3, ERI3-IT1, ARSB, FHDC1, GIMAP8, PARG, LRIG3, ADAM29, UBQLN4, NKIRAS2, EBF4, EHD2, RAB3IP, LINC02759,
AC055811.3, MCCC1, AC009093.2, HMGB1P12, VPS29, TRIM59-IFT80, RNA5SP429, BTRC, LSS, GALNT2, RN7SL812P, ARSI, MYO1D, NUDT19P4, CAPN15, GNAO1, MIR3188, ENSG00000245552, UST, HSD11B1L, PPP1R27, ALAS1, AKAP9, C11orf68, ENSG00000279753,
EMC8, ELAPOR1, ENSG00000272523, QSER1, FLVCR2, NCSTN, NKAPD1, RPL23AP23, TANGO6, MSMP, RNA5SP187, MRS2P1, ENSG00000235371, CHMP3-AS1, AL049874.3, ZNF582-DT, ENSG00000180385, SLC16A2, ALKBH5, ZNF341, DNAJB1, MIR4325, YPEL3, ENSG00000224666, MPDU1,
CCDC47, ENSG00000237166, ZC3H14, HAUS2, LOC124904478, KIAA0232, PPFIBP2, ACKR3, TPST1, SNAPC4, RASSF4, SCARNA5, NXT1, AC008641.1, ENSG00000236347, CERK, PI16, KLK13, BTG2, ENSG00000270177, EML6, PAK4, AUNIP, PARP12, AC099524.1,
NSDHL, NUDT7, AL157955.1, NAT14, HK1, MIR6075, EDN2, AC090193.1, SCARNA9, ENSG00000279591, SLC2A9-AS1, ENSG00000268580, CCNG1, SNORA38, ENSG00000259784, ENSG00000219604, ZC2HC1A, PPAN, LSAMP, CRAMP1, ENSG00000227644, ABTB3, NSUN5, LSM5, HIVEP1,
NOX5, MALT1, GPR153, ENSG00000253445, SYPL1P2, ZNF850, RPL12P10, ENSG00000248019, LHFPL5, IGLV10-54, MITD1, ENSG00000236877, CX3CL1, ENSG00000280369, MTF1, CNBD1, TMSB4XP4, ELOVL2, PLPP6, BLOC1S3, ENSG00000249786, ENSG00000233733, PLCH1, TP53RK, IMPG1,
RARB, NME2, AC040914.1, TMEM147, SYNE3, ENSG00000230731, SLC25A6, AC068724.1, EMP2, AL354707.1, AC025766.1, SOCS1, AC013565.3, LOC730668, RNA5SP34, DEXI, RNU6-1233P, HIPK4, IGHV7-81, PRKD1, ERCC6L2, KANSL1L, TIGD5, AC008667.3, AGO2,
NLRP7, ENSG00000184068, STAT4, MIR6726, RGS17, MARCHF10, C19orf53, CDK13, AC007375.3, MS4A15, AC007378.1, KCNA2, ENSG00000250613, ARAP2-AS1, TLE5, RPL7AP81, AGBL3, SMPD4BP, LOC100507562, MPZ, ZNF561, PANK1-AS1, ENSG00000271855, ADGRG4, ZNF420,
AC130371.2, LOC124904522, RPL36, ITGA1, SRCAP-AS1, AL357033.1, DUXAP1, ENSG00000248873, GOT1L1, EEF1DP7, RN7SL505P, PIK3R5-DT, SREBF1, FAIM, FAM174A-DT, TKT, MCTS1, RNU6-743P, ENSG00000230216, GRWD1, RPS15A, MAP1S, NEK2-DT, ULBP1, CNPY1,
GPR143, RBM5-AS1, FAM225A, OR6U2P, ACVRL1, SNORD95, SIPA1, MED26, ENSG00000236208, POLE, RN7SKP192, PNPO, ENSG00000218283, LINC01779, REEP3, LINC00937, ANKRD13C-DT, PEX11G, LOC100506235, ENSG00000262879, LINC00680, AC009522.1, XPC, ENSG00000217159, ZNF106,
CYTH2, AC018410.2, DOK1, AC127496.6, GPR173, IGHVIII-2-1, RNU6-1309P, MCUB, ENSG00000276206, TAF1A, CELF2, ENSG00000280161, AC115099.1, GRB10, TADA2A, CAP1P2, SLC25A11, METTL13, MCEMP1, SLC25A6P1, TUT7, LINC02831, MIR5692B, NOS1, ENSG00000249819,
ZSCAN23, ZNF521, ENSG00000228360, SLC5A3, ENSG00000258404, SLC9A6, ZMYM2, ENSG00000237557, ENSG00000256566, ENSG00000250159, MAN1B1, TRIB1, TTLL3, SLC7A9, OR2AG1, ASH2L, CEP19, CCT5, TEX101, ENSG00000225640, ENSG00000228833, NCAPH, ENSG00000275784, ENSG00000225940, KRTAP5-AS1,
PIK3CD, ENSG00000214659, LACTB, TRIM67-AS1, WARS1, PLPP7, TTC28, PHRF1, COL7A1, SLC49A3, BLVRB, LINC01708, COL9A1, ENSG00000205682, EEF2K, PATL2, ADAMTSL3, FTSJ1, PAG1, ITGA11, RAB30-DT, ENSG00000235888, ENSG00000215105, TOLLIP, ZNF229,
PSMC5, ZNF488, MIR554, ENSG00000227589, THAP6, CYP51A1, CLCN1, RPL10P15, PRDM4, JTB-DT, FAM47E, ENSG00000259372, OCIAD2, SERPINB8, FOXI3, LOC105373418, MFSD6, SEMA4B, ENSG00000234402, LMAN1, DNAAF4-CCPG1, RPL10P12, LARGE-AS1, SNHG17, P2RX4,
PCGF2, ENSG00000235121, LOC105370921, CEP78, USP16, GLB1L, AC025265.2, REEP5, EVPLL, SLC17A5, SLC29A2, PSG6, WDR18, GPHN, FXN, PRKCE, PSMB5, NTS, MOXD2P, ENSG00000235924, SKAP1-AS2, ENSG00000280153, LOC101928844, SYNE2, ENSG00000260572,
CCDC144CP, VPS18, LARP7, BACE1, SIAE, TMSB15A, CCDC117, C6orf132, AC018755.1, ALDOA, CSNK1A1, ENSG00000283000, SP4, IL2RG, STRN3, RBM25, RPS15AP19, SLC33A2, ENSG00000229853, RNU6-1177P, VN1R28P, DECR2, ENSG00000273234, LINC02613, ENSG00000215057,
ZNF232-AS1, AL049536.1, RBM26-AS1, MIR3196, AP000472.1, TERF1, TMEM39B, TCTN3, SDAD1, PSMA2P3, PNMA3, HNRNPH1, ENSG00000226400, PIAS4, SH3TC1, F11-AS1, LOC124900275, DLG5, RNH1, MTRF1, RN7SL366P, PDGFRB, ENSG00000268510, DHDDS, FBXO32,
ZNF696, TBC1D28, ANKRD20A3P, ATP5ME, PRELID3A, MIR100HG, MIR6745, ZBTB20, FAM228A, LINC02739, LOC729254, LINC01449, CRYGN, INTS5, AURKB, TSLIG3B, LOC100287355, ENSG00000278993, INAVA, ICAM2, AMH, ZFHX4-AS1, AC090617.1, LMNB2, RPL37P15,
AC073257.2, PRR15, RAB31, NHS, HSP90B1, CFAP119, LINC02955, MDS2, NRGN, STIL, SCAMP2, ARFIP2, SPRED3, ENSG00000250753, CIR1P3, KCNG4, BBS12, ZNF697, ERMAP, ENSG00000239265, CD44, COX5B, CLCN4, BTC, AK5,
CFAP45, PCDHB16, NMT1, AL034546.1, ROR2, LINC01574, XPR1, AC144450.1, AP000290.1, NELFB, P2RY6, ENSG00000279993, CUEDC1, CATSPERB, ADORA3, INO80B, LAMC1, KCNJ5-AS1, ARL4A, TIRAP-AS1, ENSG00000279222, LOC124901355, CASC11, AL354836.1, CD8A,
SPCS3, SDR42E1, FANCM, ENSG00000234388, MCRS1, ENSG00000236172, CFL1, RASSF9, RNU6ATAC8P, LUCAT1, CBX6, CD68, ZNF701, KCNJ5, FHOD3, PSMD2, MORC3, PRR18, ENSG00000283219, ENHO, PKNOX2, FRG1BP, TRAF1, RNF181, H3P41,
MYL11, HM13-AS1, ENSG00000269019, SNX25P1, PTMS, MSANTD1, RPL23AP15, AL049840.4, KRT13, TMEM14A, ENSG00000220139, LOC645967, GID4, HCG20, KRTAP10-1, FMN1, DIS3L-AS1, NIN, TNFAIP3, DDX19A-DT, RNA5SP439, HSD17B8, H3P1, RNU6ATAC14P, FAM107B,
SLC7A8, PNMA5, GOLGA4, LINC00671, SPRY4, AL358790.1, ENSG00000270343, TTC13, ENSG00000257169, ENSG00000280024, ENSG00000276972, ZNF343, BATF, CDR2L, ENSG00000273272, AL691432.2, FGF14, AC008808.1, ABHD14B, PRDM11, SMAD9, ENSG00000231793, SCFD1, MIR3143, UQCC4,
POU2F2, ATP5F1BP1, ACYP1, TCEA3, RN7SL571P, TBC1D17, ENSG00000258290, AC016586.1, GRIA2, BX323046.1, MT-TI, MVB12B, ENSG00000244310, HECW2, IFTAP, FH, ZNHIT2, ZSCAN32, OSCAR, ENSG00000232505, HOXC13, NOSIP, FLJ40194, CLIP4, GHRLOS,
POU2F1, ACOT8, ICA1, GAL3ST4, ENSG00000159239, LRP1, LOC124904411, C1orf52, CSF3, CMAS, MTFP1, GABRB3, LATS1, SUN2, RUNDC1, CYP51A1-AS1, LINC00609, ST3GAL4, MTUS1, ENSG00000224629, PALS2, LINC01109, MAN2B2, KIFC2, FIRRM,
ENSG00000213026, AC011461.1, CUL4B, LINC00106, PPRC1, ALPK1, BIRC2, PNPLA7, ENSG00000234695, MUC19, SSH1, DEFB121, POU2AF1, SURF4, SPTBN1, ENSG00000275645, ENSG00000213724, RNU4ATAC, SRRM1, NRBP1, XRCC4, ENSG00000227036, ENSG00000253379, CDCP2, IGHV3-65,
SCRN2, DNAJC24, SOX9-AS1, DDI2, H2AJ, ENSG00000253771, TNPO3, AP1AR, ENSG00000227776, ENSG00000250523, ENSG00000261349, SACK1B, POM121, COPS4, SCAND3, CIMAP1B, IKZF3, KIF2A, C1QBP, STXBP3, ENSG00000273184, NOL8, THUMPD2, CCNO, ENSG00000228242,
ENSG00000233318, ZNF354C, SLC5A9, ENSG00000222438, ENSG00000280348, AC103591.3, ENSG00000224167, IGFL1P2, AL391335.1, PLXNB1, MIR5087, MYO10, ENSG00000279472, CATSPERQ, MMGT1, SCARNA11, DNAJA2-DT, MARCHF3, SRP68, ZC3H15, FRMD3, GSK3A, RPL31P63, KRTAP12-3, RXFP3,
AC023200.1, TBC1D16, ENSG00000255606, EPB41L5, LOC124900430, AC013437.1, PITRM1, CLSTN1, CKS2, IQGAP2-AS1, PKIB, RASA2, GTPBP8, ENSG00000228195, GREB1L-DT, SON, URM1, ENSG00000254706, NHSL2, APC, CINP, PITPNM1, NOL4L-DT, CECR3, OBSCN-AS1,
TUBE1, ZNF625, AC004241.3, SLC9A2, ENSG00000267228, HES2, ENSG00000213050, ENSG00000256073, NIPBL, ZDHHC18, MTCO1P31, UQCRHL, ARPP19, MYSM1, AC022167.1, ENSG00000213061, DNASE1L2, SLC2A1-DT, ENSG00000259080, AC073957.1, KHDRBS1, CAPRIN1, PRANCR, RPL7AP71, C2orf92,
LRIG2, HIGD1C, PYGM, NSMCE2, ENSG00000230641, PSORS1C1, AC116351.2, ENSG00000234962, ENSG00000231547, TRBV8-1, ATG16L1, ENSG00000261606, ENSG00000205794, RWDD2B, ENSG00000280778, FA2H, TAFA5, CEACAM1, PSD4, ENSG00000248278, ATP11AUN, ENSG00000204528, POLG2, ELMO1, SRCIN1,
RPL36AP47, ENSG00000251450, SDHD, SNORA11F, IRX2, ENPP1, KLC2, CD63, SMIM10L2B, AC012313.7, CTBS, H2AX, LINC02593, ENSG00000268173, ZC3H12B, HAR1B, CDC5L, ENSG00000260657, MIR3190, AC073842.2, FBXL5, SMG1, ENSG00000278441, AC025165.5, TMEM98,
SH3BP2, ASPHD2, EN1, GLS, ZNF394, COPS5, ENSG00000063587, LOC124906209, CRIP3, AC005332.1, ZNF426-DT, ENSG00000228274, CCZ1P1, ENSG00000233797, ENSG00000250984, DUSP22, DIS3, MED8, ELN, ENSG00000224260, ENSG00000249069, AC005486.1, RPL28, IP6K1, LINC02093,
SCARB1, LINC00665, GACAT2, RNF167, HLA-C, SLC22A16, ACKR1, TMEM263-DT, RHBDD3, C20orf204, BCKDHA, COL11A2, MIER2, CSE1L-DT, ST8SIA6-AS1, ENSG00000272389, TBPL2, SNORD53B, BTNL8, LRRC37A11P, ENSG00000260927, TEKT5, ENSG00000270423, TESK1, ATP6V1E2,
RAD23A, FAM186B, ELMOD2, AL161638.1, SOFU1, ENSG00000227790, RASD1, TTC22, FADS6, FAM8A1, SECISBP2L, AC105105.3, AC027801.1, KCNJ6, RN7SKP160, STAT6, VTN, INAFM1, ENSG00000177418, AC087521.3, SETBP1, UQCC1, RPS2P36, MAP3K11, SYT1,
ENSG00000249140, TSHZ3, METTL2A, NENF, CRYBB2P1, AC091564.2, KIFAP3, IQSEC3, ENSG00000254610, EI24, AL135905.1, SPCS2, CHST13, DAB2, MAP2, ACAD10, ENSG00000260249, PKN3, LOC100289230, MYG1, ENSG00000225302, AL133304.3, MEAK7, AHSA2P, TOR1AIP1,
GGPS1, C10orf53, LINC02609, ENSG00000199480, TIPARP, BEAN1-AS1, NRAV, SLC9A4, TOR1AIP2, POLR2E, PDAP1, PGRMC1, JHY, PDRG1, AC092120.1, LINC02846, SPDL1, RORC, MIR6857, VPS26C, SLC39A14, MDK, C12orf60, TMIGD2, ZNF516,
LPGAT1, CAPNS1, CISTR, ENSG00000226025, MANEA, TTC21B, LINC00523, JARID2-AS1, TRBV2, LINC01968, RN7SL672P, MAPRE2, TMEM161B-DT, RPL32P3, CCDC187, XKR8, ARL15, KNTC1, FCSK, ENSG00000279698, ASXL2, ENSG00000253512, MED21, LINC01229, SLCO4C1,
LOC112268270, RFC2, LYPD3, TRIM29, AC061975.7, ATOH1, RNA5SP362, ENSG00000231840, IGHV1-46, FMNL3, KLHL5, GLYR1, FO704657.1, RN7SKP114, SEMA3C, MARK3P1, ZNF92, ENSG00000280331, C1QTNF6, ZCCHC7, GDI2, PSMG2, ENO3, ENSG00000257839, KLF10,
ENSG00000262708, IFT22, ENSG00000213877, ENSG00000204188, HDGFL2, STT3B, PDE7B, ENSG00000232903, MORN4, HARBI1, MPIG6B, HUWE1, ATP1A3, ENSG00000279491, ENSG00000254308, GOLT1B, SCFD2, LOC124901619, TMEM219, AL807740.1, ENSG00000260497, AC020913.1, PLEKHA1, CYP2A7P2, PRH1-PRR4,
POLI, MIR6882, ENSG00000255663, ENSG00000242242, CARMIL3, RPRD1A, ENSG00000227799, AC008993.3, SEC31B, SUSD2, TUBB2BP1, CHMP4B, EBF2, LOC100421651, ENSG00000280852, MIR3920, AC026471.4, ENSG00000234262, LINC00877, MTDH, AC087301.1, VTI1A, SMN2, SNAPIN, SLC9A8,
SLC22A13, AC145124.1, ABCB7, NECTIN3, RNF14P2, SGSM1, CHRM3-AS1, KIF3A, TRIM25, SHLD3, RUVBL2, ZFYVE21, RPS9, PPP1CA, NACAD, SNORD32A, ACE3P, LINC01503, ZFYVE28, RN7SL309P, GPX3, DISP1, NXPE2, TYSND1, ENSG00000248503,
ETFDH, CTTNBP2, B4GAT1-DT, ANKRD40, GLRA1, ODAD2, NDRG1, THOP1, AL022157.1, NAA50P2, GBF1, KCNQ1, NYX, GRK2, SCUBE1-AS1, ENSG00000280444, MRPL33, G3BP1, ABRACL, LMNB1, ARHGEF19-AS1, TXNL4A, SLC4A3, DYSF, RNF170,
TUBB, AL031598.1, RCN3, KRT18P31, HS3ST5, DIP2A-IT1, MIR152, FBXO38, TMEM179B, MYDGF, GNAT1, CKLF, PRELID3BP5, SYCP2L, AL359764.1, PRCC, LGR6, CYP7B1, HOXC-AS1, NACAP8, SYNGR3, SNORA48, IGHV3-41, HEXD, EDEM2,
SLC25A30, GPR37, TTC8, AC009120.5, TBC1D1, BCL2L2, P2RY2, RNA5SP431, AP4E1, ZXDB, PSMD5, MLLT10P2, RTN2, ADAM10, B3GALT9, CAB39, ZNF512, ZBED5-AS1, ZC4H2, TSHR, LOC105372738, RBKS, LOC105378073, ELMO2, PLEKHA3,
AC087257.1, PPP4R3B-DT, USP54, TTLL1, LINC02610, AC015802.5, LMF1, PMF1-BGLAP, SLIRP, FBXO33, LHX2, PCDHB13, AC010485.1, MRPS34, NPC1L1, ZNF691, GCAT, AC104794.5, AC004232.1, ENSG00000267335, ENSG00000277542, DOP1A, RPS3P7, DEPDC1, EPHA1-AS1,
AL356310.1, RPL15, BOLL, USP28, PTPN23-DT, LOLI1, STOX2, IGHD3-3, KLK5, Y_RNA, INPP4A, INTS2, OST4, LINC00934, CSGALNACT1, TP53I13, GCSH, NDUFB4P2, ENSG00000257433, ABI2, POMT2, ENSG00000227262, PCED1B, BAHCC1, MARK1,
DIAPH3, LINC00592, BCL7B, ENSG00000234340, CLEC4OP, IDH1-AS1, GADD45GIP1, SPATA24, ENSG00000279976, NFKBIE, ENSG00000259843, RNF217, ALS2, GGNBP2, RP2, KPNA2P1, ZNF132, NCBP3, ENSG00000258048, MRPS31P5, ENSG00000231243, STARD9, UBQLN2, ENSG00000279473, IL2RB,
RAD51-AS1, AGTPBP1, ADGRG7, RNU6-48P, SLC6A20, LOC102723323, DNAJC25-GNG10, NUDT5, TSTD3, RN7SL684P, KCNAB2, PIK3AP1, C18orf54, CDT1, LRRC75B, ENSG00000270504, MEF2A, PLBD2, LUZP1, ANKRD13D, ARPIN, CEP152, AC090115.1, ZNF253, GGCTP1,
KIAA1328, HTT-AS, ENSG00000280671, PNPLA2, LOC101927377, AC091946.1, PNMA6E, MIR3180-5, LOC101927839, AGPAT4, ZPBP2, PDPN, ENSG00000237298, DEFB104A, TTC16, ENDOG, ARSA, GEMIN8, ENSG00000248577, SGO1, HEMGN, RN7SL3, LINC00642, PRMT2, LINC02218,
MIR3685, LGI4, ENSG00000278773, KLHDC3, ZNF525, ENSG00000228393, ENSG00000228709, PAXIP1-DT, ENSG00000264914, ENSG00000279455, C1QTNF1, DNA2, ENSG00000182057, DHX29, MTURN, SNX27, ENSG00000214759, TTC39C-AS1, PRDX3, SLC9B1, AC068898.2, TFB2M, C3orf38, AC004080.4, WDR76,
SCGB1D4, GIHCG, TOMM22, LIG3, PPP1R16A, OPN5, GFAP, ENSG00000264148, AC022613.2, TXNIP, IGSF10, AC010504.1, ST6GALNAC5, FAM86HP, ZBTB25, CHRM1-AS1, PJA1, RUNX2, TMEM120A, ZNF558, PRPF40B, VCF2, DLL4, TM2D3, ANKRD36,
AC012615.1, ENSG00000253680, WAPL-DT, ENSG00000261553, KRCC1, LINC02054, AEN, SPATA2L, LOC124904613, ATP2C1, ISYNA1, OTULINL, JAGN1, NTAQ1, SMARCAL1, ACYP2, WWOX, MATR3, SYT17, GMDS-DT, SLC35E2B, BEND6, ZNF296, ENSG00000248128, RNA5SP241,
ENSG00000262099, AC135782.3, C8orf74, SNORA57, FAM222A-AS1, NOP35P1, STXBP4, BAZ2B, LOC100128079, ELMO3, AL031985.3, RNF112, STYXL2, PIWIL2, ENSG00000255377, RN7SL654P, HSPA4, PANX1, PER1, NAIP, LIG4, SMTNL2, RASL10B, LPAR1, SLC3A2,
BOLA1, PXK, AC010319.5, RBM18, AC073842.1, ACTA2, DYNLL2, EAF2, OAF, TTC9C, ENSG00000280200, PRKCZ-AS1, GALNT16, MRPL39, RNU6-919P, HEATR3, USF1, KCNK5, TEPSIN, RPL15P4, CCL20, MIR4522, GLUD1, AC005537.1, ENSG00000268858,
CHST8, CLDN17, ABL2, TAPT1, RDM1P5, AC006115.1, HOXC9, PRSS48, LOC124900490, MAFB, TP73, RANGRF, AC005229.4, EBLN3P, NDRG4, ENSG00000249085, AC010451.1, DENND4C, PTS, ENSG00000250634, CFAP298-TCP10L, GNG5, PLEKHF2, AP005273.1, RBM46,
ENSG00000260165, TMED2, OS9, MT-CO3, ENSG00000229204, NME3, NUDT6, MIER1, INSYN2B, ENSG00000249096, EIF4E1B, PCSK1, LXN, DOK4, MIR4434, HSD17B2, PRR36, DUSP19, HNRNPC, RBM5, GSS, PBX2, ENSG00000271200, BEX2, ARHGAP45,
PSMD10, AGGF1, ECRG4, NRSN1, ENSG00000223993, BPIFA2, SRGAP3-AS3, ENSG00000271576, C10orf67, ENSG00000262651, TXLNB, DNASE2, SOCS6, MED18, CLPP, HIF1A-AS3, CALCRL, CENPBD1P, MIR3918, AP000692.2, DCXR, VWA5A, ENSG00000260213, AC096649.1, ENSG00000249898,
CIZ1, PHF3, ACVR2A, NDUFS4, RNU6-470P, TRIM23, RGS6, AP000879.2, ZNF213-AS1, ANXA2R, ZNF483, ENSG00000250740, TMEM273, MSS51, ORMDL1, RBM33, DCN, MOB4, STRN, TANGO2, LOC124903098, ERCC3, ENSG00000236714, CCHCR1, MIB2,
PYY2, ENSG00000248275, TBC1D32, ALKBH1, ENSG00000231937, ENSG00000239112, ENSG00000228721, TUBB8P7, LINC02372, GSTP1, TMCC1-DT, RN7SKP152, NUP50P4, WASHC2FP, DAPK2-AS1, PPIF, AL157904.1, ATP6V0CP3, CYB5R5, LOC124901186, MTREX, FGF10-AS1, AC074194.1, MAPKAP1, USP40
